# CD8+ Naive T-cell -> CD4+ Naive T-cell Surface Expression Markers

Organism: Homo sapiens
Source: Enrichr library Elsevier Pathway Collection
Set type: genes taking part in a curated pathway
Resource: http://www.transgene.ru/disease-pathways/

Genes (36):
- ADRB2 (adrenoceptor beta 2)
- BTLA (B and T lymphocyte associated)
- CCR4 (C-C motif chemokine receptor 4)
- CCR5 (C-C motif chemokine receptor 5)
- CCR7 (C-C motif chemokine receptor 7)
- CCR9 (C-C motif chemokine receptor 9)
- CD27 (CD27 molecule)
- CD28 (CD28 molecule)
- CD38 (CD38 molecule)
- CD4 (CD4 molecule)
- CD40LG (CD40 ligand)
- CD44 (CD44 molecule (IN blood group))
- CD46 (CD46 molecule)
- CD69 (CD69 molecule)
- CD80 (CD80 molecule)
- CTLA4 (cytotoxic T-lymphocyte associated protein 4)
- CXCR3 (C-X-C motif chemokine receptor 3)
- CXCR4 (C-X-C motif chemokine receptor 4)
- CXCR5 (C-X-C motif chemokine receptor 5)
- CXCR6 (C-X-C motif chemokine receptor 6)
- FAS (Fas cell surface death receptor)
- HLA-A (major histocompatibility complex, class I, A)
- ICOS (inducible T cell costimulator)
- IL1R1 (interleukin 1 receptor type 1)
- IL2RA (interleukin 2 receptor subunit alpha)
- IL4R (interleukin 4 receptor)
- IL7R (interleukin 7 receptor)
- ITGAL (integrin subunit alpha L)
- KLRC1 (killer cell lectin like receptor C1)
- NOTCH1 (notch receptor 1)
- PDCD1 (programmed cell death 1)
- PECAM1 (platelet and endothelial cell adhesion molecule 1)
- PRF1 (perforin 1)
- PTPRC (protein tyrosine phosphatase receptor type C)
- SELL (selectin L)
- TLR2 (toll like receptor 2)
